Organism: Mus musculus
Source: Alliance of Genome Resources curated wild-type expression
Aspect: anatomical structure

Genes expressed here (70):
- Adam11 (a disintegrin and metallopeptidase domain 11): (TS28, RNA in situ) PMID:12088751
- Adcy1 (adenylate cyclase 1): (TS28, RNA in situ) PMID:15844169
- Adcy8 (adenylate cyclase 8): (TS28, RNA in situ) PMID:15844169
- Ahi1 (Abelson helper integration site 1): (TS28, immunohistochemistry) PMID:18785627
- Alk (anaplastic lymphoma kinase): (TS27, RNA in situ) PMID:24811761; (TS26, RNA in situ) PMID:24811761
- Atxn1 (ataxin 1): (TS28, RNA in situ) PMID:8789437
- Bcat1 (branched chain aminotransferase 1, cytosolic): (TS27, RNA in situ) PMID:17150414; (TS28, RNA in situ) PMID:17150414
- C1ql1 (complement component 1, q subcomponent-like 1): (TS28, RNA in situ) PMID:20525073
- Cadps (Ca2+-dependent secretion activator): (TS28, immunohistochemistry) PMID:16506193
- Cbln3 (cerebellin 3 precursor protein): (TS28, RNA in situ) PMID:16930405
- Clip3 (CAP-GLY domain containing linker protein 3): (TS28, RNA in situ) PMID:23482493; (TS26, RNA in situ) PMID:23482493
- Cntn6 (contactin 6): (TS27, RNA in situ) PMID:10717476; (TS28, RNA in situ) PMID:10717476
- Cpa6 (carboxypeptidase A6): (TS28, RNA in situ) PMID:15950771
- Cul5 (cullin 5): (TS26, knock-in reporter) PMID:30269386; (TS27, knock-in reporter) PMID:30269386; 1 more
- Cyp11a1 (cytochrome P450, family 11, subfamily a, polypeptide 1): (TS26, immunohistochemistry) PMID:14576192
- Dag1 (dystroglycan 1): (TS28, immunohistochemistry) PMID:15351499
- Dst (dystonin): (TS27, immunohistochemistry) PMID:9242412
- Elmo2 (engulfment and cell motility 2): (TS28, RNA in situ) PMID:31521773
- Epha4 (Eph receptor A4): (TS27, immunohistochemistry) PMID:9789074
- Fjx1 (four jointed box 1): (TS27, RNA in situ) PMID:10072791
- Fktn (fukutin): (TS28, immunohistochemistry) PMID:15351499
- Foxp1 (forkhead box P1): (TS27, RNA in situ) PMID:12711548; (TS28, RNA in situ) PMID:12687690; 1 more
- Foxp2 (forkhead box P2): (TS28, immunohistochemistry) PMID:12687690; (TS28, immunohistochemistry) PMID:21935935; 3 more
- Gjc2 (gap junction protein, gamma 2): (TS28, RNA in situ) PMID:11160382; (TS28, northern) PMID:11501764
- Gjc3 (gap junction protein, gamma 3): (TS28, northern) PMID:11501764
- Gjd2 (gap junction protein, delta 2): (TS28, northern) PMID:11501764
- Lingo1 (leucine rich repeat and Ig domain containing 1): (TS28, immunohistochemistry) PMID:18186492; (TS24, immunohistochemistry) PMID:18186492; 1 more
- Med1 (mediator complex subunit 1): (TS28, RNA in situ) PMID:12270043
- Myoc (myocilin): (TS28, RNA in situ) PMID:10320784
- Naa20 (N(alpha)-acetyltransferase 20, NatB catalytic subunit): (TS26, immunohistochemistry) PMID:22101279
- Naa25 (N(alpha)-acetyltransferase 25, NatB auxiliary subunit): (TS26, immunohistochemistry) PMID:22101279
- Nova2 (NOVA alternative splicing regulator 2): (TS27, RNA in situ) PMID:9789075; (TS27, immunohistochemistry) PMID:9789075
- Nrcam (neuronal cell adhesion molecule): (TS27, RNA in situ) PMID:12182881; (TS28, RNA in situ) PMID:12182881; 1 more
- Ntng1 (netrin G1): (TS27, RNA in situ) PMID:11804778
- Pafah1b1 (platelet-activating factor acetylhydrolase, isoform 1b, subunit 1): (TS28, RNA in situ) PMID:22522921
- Pafah1b3 (platelet-activating factor acetylhydrolase, isoform 1b, subunit 3): (TS28, RNA in situ) PMID:22522921
- Pcdh10 (protocadherin 10): (TS26, RNA in situ) PMID:15882583
- Pcdhga12 (protocadherin gamma subfamily A, 12): (TS26, RNA in situ) PMID:10403819
- Pip4k2b (phosphatidylinositol-5-phosphate 4-kinase, type II, beta): (TS28, RNA in situ) PMID:15018809
- Pip4k2c (phosphatidylinositol-5-phosphate 4-kinase, type II, gamma): (TS28, RNA in situ) PMID:15018809
- Pip5k1a (phosphatidylinositol-4-phosphate 5-kinase, type 1 alpha): (TS28, RNA in situ) PMID:15018809
- Pip5k1c (phosphatidylinositol-4-phosphate 5-kinase, type 1 gamma): (TS28, RNA in situ) PMID:15018809
- Plxna2 (plexin A2): (TS28, RNA in situ) PMID:19063725
- Plxna4 (plexin A4): (TS28, RNA in situ) PMID:19063725
- Podxl (podocalyxin-like): (TS27, RNA in situ) PMID:15661640
- Pou4f1 (POU domain, class 4, transcription factor 1): (TS27, immunohistochemistry) PMID:8645597; (TS27, immunohistochemistry) PMID:11160433; 5 more
- Pou4f2 (POU domain, class 4, transcription factor 2): (TS26, immunohistochemistry) PMID:8876243
- Prickle1 (prickle planar cell polarity protein 1): (TS28, RNA in situ) PMID:16487141; (TS27, RNA in situ) PMID:16487141
- Prmt8 (protein arginine N-methyltransferase 8): (TS28, RNA in situ) PMID:17512914; (TS28, immunohistochemistry) PMID:19576965
- Ptprd (protein tyrosine phosphatase receptor type D): (TS28, immunohistochemistry) PMID:27026654
- Reln (reelin): (TS28, immunohistochemistry) PMID:7748558
- Rgma (repulsive guidance molecule family member A): (TS26, RNA in situ) PMID:14678836
- Rgmb (repulsive guidance molecule family member B): (TS26, RNA in situ) PMID:14678836
- Rora (RAR-related orphan receptor alpha): (TS28, RNA in situ) PMID:14966198; (TS28, RNA in situ) PMID:9220474
- Rtn4r (reticulon 4 receptor): (TS28, RNA in situ) PMID:14664809
- Rtn4rl1 (reticulon 4 receptor-like 1): (TS28, RNA in situ) PMID:14664809
- Rtn4rl2 (reticulon 4 receptor-like 2): (TS28, RNA in situ) PMID:14664809
- Sema6a (sema domain, transmembrane domain (TM), and cytoplasmic domain, (semaphorin) 6A): (TS28, RNA in situ) PMID:19063725; (TS27, RNA in situ) PMID:19063725; 2 more
- Sema6c (sema domain, transmembrane domain (TM), and cytoplasmic domain, (semaphorin) 6C): (TS26, immunohistochemistry) PMID:17029982; (TS28, immunohistochemistry) PMID:17029982
- Slc29a4 (solute carrier family 29 (nucleoside transporters), member 4): (TS28, immunohistochemistry) PMID:17408864
- Stx12 (syntaxin 12): (TS23, immunohistochemistry) PMID:12172780; (TS26, immunohistochemistry) PMID:12172780; 1 more
- Sv2a (synaptic vesicle glycoprotein 2a): (TS26, immunohistochemistry) PMID:23937191; (TS27, immunohistochemistry) PMID:23937191; 1 more
- Tnk2 (tyrosine kinase, non-receptor, 2): (TS27, RNA in situ) PMID:16750431; (TS28, immunohistochemistry) PMID:16052498; 1 more
- Tspan5 (tetraspanin 5): (TS28, RNA in situ) PMID:11472858
- Tub (TUB bipartite transcription factor): (TS28, RNA in situ) PMID:9700199
- Usp25 (ubiquitin specific peptidase 25): (TS24, RNA in situ) PMID:10644437
- Usp8 (ubiquitin specific peptidase 8): (TS28, immunohistochemistry) PMID:20633544
- Utrn (utrophin): (TS28, RNA in situ) PMID:7731967
- Xrcc5 (X-ray repair complementing 5): (TS26, immunohistochemistry) PMID:14576192
- Xrcc6 (X-ray repair cross complementing 6): (TS26, immunohistochemistry) PMID:14576192

Structure: inferior olivary nucleus
Identifier: EMAPA:19241
Parent terms: is a brainstem nucleus; part of medulla oblongata rest of basal plate
